Organism: Mus musculus
Source: miEAA, miRTarBase mature

microRNAs (1):
mmu-miR-206-3p

microRNA set: Pim1
